Organism: Homo sapiens
Source: LncTarD

Negatively regulated targets (1):
- miR-128: Polycystic ovary syndrome, sponge, cancer progression(+);cell proliferation(-);apoptosis process(-); PMID 33622342

Regulator (lncRNA or gene): LINC00477 (long independently transcribed non-coding RNA 477)
